# trimming of terminal mannose on C branch (GO:0036510)

Organism: Homo sapiens
Source: miEAA, GO Annotations indirect mature

microRNAs (3):
hsa-miR-1-3p, hsa-miR-335-5p, hsa-miR-125b-5p
